GO term: regulation of dephosphorylation
Species: Homo sapiens
Database: Gene Ontology annotations
Description: Any process that modulates the frequency, rate or extent of removal of phosphate groups from a molecule.
Identifier: GO:0035303
Parent terms: is a regulation of metabolic process
Regulates: regulates dephosphorylation
Child terms with annotated genes: regulation of phosphatase activity (11); negative regulation of dephosphorylation (8); positive regulation of dephosphorylation (5); regulation of phosphatidylinositol dephosphorylation (5)
Aspect: biological process
Evidence codes: IEA electronic annotation; IMP mutant phenotype; TAS traceable author statement

Genes annotated directly (4):
- SMG7 (SMG7 nonsense mediated mRNA decay factor): involved in, TAS PMID:15721257
- SMG6 (SMG6 nonsense mediated mRNA decay factor): involved in, TAS PMID:15721257
- SMG5 (SMG5 nonsense mediated mRNA decay factor): involved in, IMP PMID:14636577
- PPP2R3C (protein phosphatase 2 regulatory subunit B''gamma): involved in, IEA

Further genes annotated to more specific terms (19):
ADORA1 ARPP19 BMP2 CDK5RAP3 CHP1 CHP2 CHRM5 DRD2 EPM2A INPP5K MAST3 MT-RNR1 MTMR1 MTMR2 MTMR3 MTMR9 PPP1R17 SRC URI1
